# Palmoplantar cutis laxa

Organism: Homo sapiens
Source: DisGeNET, all sources
Class: Finding

Score 0.1 to 0.3 (6):
C1R, FGFR2, PLOD1, RIT1, ATP6V0A2, ZNF469

UMLS: C1856714
